Relations of Homo sapiens RAPGEF4 in MSigDB transcription factor motif sets, through Pathway Commons

RAPGEF4 has its expression controlled by HNF4A; NF1; SP1; TCF3; VDR; YY1.